Organism: Arabidopsis thaliana
Source: Gene Ontology annotations
Aspect: molecular function
Evidence codes: IBA biological aspect of ancestor; IDA direct assay; IEA electronic annotation; ISS sequence or structural similarity

Genes annotated directly (3):
- MUM4 (NAD-dependent epimerase/dehydratase family protein): enables, IDA PMID:17190829; IEA; IBA
- RHM1 (rhamnose biosynthesis 1): enables, IDA PMID:16766693; IEA; ISS; IBA
- RHM3 (rhamnose biosynthesis 3): enables, IEA; ISS; IBA

GO term: UDP-glucose 4,6-dehydratase activity
Catalysis of the reaction: UDP-D-glucose = H2O + UDP-4-dehydro-6-deoxy-D-glucose.
Identifier: GO:0050377
Parent terms: is a hydro-lyase activity
